# Familial Dystonia

Organism: Homo sapiens
Source: Harmonizome dataset DisGeNET Gene-Disease Associations
Set type: disease
Association: gene-disease associations curated from genetic association studies
Measurement: genetic association by data aggregation from genome-wide association and other genetic association studies

Genes (15):
TOR1A, GLRA1, GNAL, ALDH5A1, TUBB4A, PRKRA, LRP2, THAP1, KMT2B, PTS, CACNA1A, DBH, MCF2L, GCH1, SGCE

Link: https://www.disgenet.org/browser/0/1/0/C0752207
